Organism: Homo sapiens
Source: DisGeNET, all sources
Class: Disease or Syndrome

Score 0.3 or more (24):
CDKL5, ARX, STXBP1, TSC2, SCN2A, SPTAN1, GRIN2B, ST3GAL3, CNPY3, PLCB1, SIK1, PHACTR1, NTRK2, PIGA, POMC, GUF1, MAGI2, TSC1, CRH, WDR45, HSD17B4, TBCD, AIMP2, UPB1

Score 0.1 to 0.3 (33):
ABAT, CFL1, MT-ND1, SLC35A2, CASK, ALG13, KIF1A, CLCN4, GNAO1, IFNG, KCNA1, MT-ATP6, MT-ND2, MT-ND3, MT-ND4, MT-ND5, MT-ND6, MT-TK, MT-TL1, MT-TV, MT-TW, NEUROD2, PIGQ, ZNHIT3, PNKP,
HIBCH, PIGP, TUBA8, NGLY1, SLC25A22, SLC19A3, TRIM8, RFT1

Score below 0.1, mostly text-mined (92):
- CRHR1 (corticotropin releasing hormone receptor 1)
- GABRB3 (gamma-aminobutyric acid type A receptor subunit beta3)
- HTC2 (hypertrichosis 2 (generalized, congenital))
- KCNQ2 (potassium voltage-gated channel subfamily Q member 2)
- MECP2 (methyl-CpG binding protein 2)
- FOXG1 (forkhead box G1)
- NR3C1 (nuclear receptor subfamily 3 group C member 1)
- HNRNPU (heterogeneous nuclear ribonucleoprotein U)
- KCNJ6 (potassium inwardly rectifying channel subfamily J member 6)
- MC2R (melanocortin 2 receptor)
- PAFAH1B1 (platelet activating factor acetylhydrolase 1b regulatory subunit 1)
- SCN1A (sodium voltage-gated channel alpha subunit 1)
- NR2F1 (nuclear receptor subfamily 2 group F member 1)
- IARS2 (isoleucyl-tRNA synthetase 2, mitochondrial)
- TBC1D24 (TBC1 domain family member 24)
- PIGW (phosphatidylinositol glycan anchor biosynthesis class W)
- AARS1 (alanyl-tRNA synthetase 1)
- ACTB (actin beta)
- APC (APC regulator of Wnt signaling pathway)
- BTD (biotinidase)
- C5 (complement C5)
- C5AR1 (complement C5a receptor 1)
- CACNA2D1 (calcium voltage-gated channel auxiliary subunit alpha2delta 1)
- CHD2 (chromodomain helicase DNA binding protein 2)
- CSNK1E (casein kinase 1 epsilon)
- CTNNB1 (catenin beta 1)
- DCX (doublecortin)
- DLG3 (discs large MAGUK scaffold protein 3)
- DLX5 (distal-less homeobox 5)
- DNM1 (dynamin 1)
- DNMT3A (DNA methyltransferase 3 alpha)
- DPYS (dihydropyrimidinase)
- FBN1 (fibrillin 1)
- FGF12 (fibroblast growth factor 12)
- FLNA (filamin A)
- MTOR (mechanistic target of rapamycin kinase)
- GABRA1 (gamma-aminobutyric acid type A receptor subunit alpha1)
- GABRB2 (gamma-aminobutyric acid type A receptor subunit beta2)
- GNB1 (G protein subunit beta 1)
- GRIN1 (glutamate ionotropic receptor NMDA type subunit 1)
- GRIN2A (glutamate ionotropic receptor NMDA type subunit 2A)
- IGF1 (insulin like growth factor 1)
- IL2RG (interleukin 2 receptor subunit gamma)
- ITGA2B (integrin subunit alpha 2b)
- KCNJ11 (potassium inwardly rectifying channel subfamily J member 11)
- LAMA2 (laminin subunit alpha 2)
- MC4R (melanocortin 4 receptor)
- MEF2C (myocyte enhancer factor 2C)
- NDP (norrin cystine knot growth factor NDP)
- NGF (nerve growth factor)
- PDHA1 (pyruvate dehydrogenase E1 subunit alpha 1)
- ABCB1 (ATP binding cassette subfamily B member 1)
- PMM2 (phosphomannomutase 2)
- PPP1CB (protein phosphatase 1 catalytic subunit beta)
- PTCH1 (patched 1)
- RASGRF1 (Ras protein specific guanine nucleotide releasing factor 1)
- ATXN2 (ataxin 2)
- SCN3A (sodium voltage-gated channel alpha subunit 3)
- SKI (SKI proto-oncogene)
- SLC1A4 (solute carrier family 1 member 4)
- SLC6A4 (solute carrier family 6 member 4)
- SOS1 (SOS Ras/Rac guanine nucleotide exchange factor 1)
- SPTBN2 (spectrin beta, non-erythrocytic 2)
- TCOF1 (treacle ribosome biogenesis factor 1)
- TWIST1 (twist family bHLH transcription factor 1)
- YWHAG (tyrosine 3-monooxygenase/tryptophan 5-monooxygenase activation protein gamma)
- KCNAB2 (potassium voltage-gated channel subfamily A regulatory beta subunit 2)
- DEPDC5 (DEP domain containing 5, GATOR1 subcomplex subunit)
- HDAC4 (histone deacetylase 4)
- AKT3 (AKT serine/threonine kinase 3)
- PDCD6IP (programmed cell death 6 interacting protein)
- ARFGEF2 (ARF guanine nucleotide exchange factor 2)
- FARS2 (phenylalanyl-tRNA synthetase 2, mitochondrial)
- TLK2 (tousled like kinase 2)
- SORCS3 (sortilin related VPS10 domain containing receptor 3)
- ARC (activity regulated cytoskeleton associated protein)
- PARS2 (prolyl-tRNA synthetase 2, mitochondrial)
- PNPO (pyridoxamine 5'-phosphate oxidase)
- MBD5 (methyl-CpG binding domain protein 5)
- RARS2 (arginyl-tRNA synthetase 2, mitochondrial)
- KCNT1 (potassium sodium-activated channel subfamily T member 1)
- TBL1XR1 (TBL1X/Y related 1)
- UBA5 (ubiquitin like modifier activating enzyme 5)
- ATG10 (autophagy related 10)
- TIMM50 (translocase of inner mitochondrial membrane 50)
- PRRT2 (proline rich transmembrane protein 2)
- BRWD3 (bromodomain and WD repeat domain containing 3)
- WDR62 (WD repeat domain 62)
- CPP (ceruloplasmin pseudogene)
- KCNT2 (potassium sodium-activated channel subfamily T member 2)
- KPNA7 (karyopherin subunit alpha 7)
- LINC02210-CRHR1 (LINC02210-CRHR1 readthrough)

Disease: West Syndrome
UMLS: C0037769
